# GO0001541 ovarian follicle development

Organism: Rattus norvegicus
Source: miEAA, miRWalk GO mature

microRNAs (5):
rno-miR-1-3p, rno-miR-15b-5p, rno-miR-16-5p, rno-miR-29b-3p, rno-miR-98-5p
